microRNA: rno-miR-141-3p
Species: Rattus norvegicus
Database: miRDB v6.0
Method: targets predicted by MirTarget, scored from 50 to 100; a score above 80 is most likely real

Predicted targets, score 80 to 90 (84):
- Abhd18 (abhydrolase domain containing 18)
- Aco1 (aconitase 1)
- Acot7 (acyl-CoA thioesterase 7)
- Adgrb3 (adhesion G protein-coupled receptor B3)
- Adpgk (ADP-dependent glucokinase)
- Aqp6 (aquaporin 6)
- Arpc5 (actin related protein 2/3 complex, subunit 5)
- Atp6v1a (ATPase H+ transporting V1 subunit A)
- Atxn1 (ataxin 1)
- C1h6orf120 (similar to human chromosome 6 open reading frame 120)
- C9h2orf69 (similar to human chromosome 2 open reading frame 69)
- Ca5b (carbonic anhydrase 5B)
- Calcr (calcitonin receptor)
- Cdc25a (cell division cycle 25A)
- Cdc7 (cell division cycle 7)
- Cdk13 (cyclin-dependent kinase 13)
- Clasp2 (cytoplasmic linker associated protein 2)
- Cnr1 (cannabinoid receptor 1)
- Ctag2 (cancer/testis antigen 2)
- Ctnnal1 (catenin alpha-like 1)
- Ctnnd2 (catenin delta 2)
- Cyp26b1 (cytochrome P450, family 26, subfamily b, polypeptide 1)
- Cyp2j3 (cytochrome P450, family 2, subfamily j, polypeptide 3)
- Dcun1d1 (defective in cullin neddylation 1 domain containing 1)
- Dolpp1 (dolichyldiphosphatase 1)
- Dusp3 (dual specificity phosphatase 3)
- Dusp7 (dual specificity phosphatase 7)
- Ebpl (EBP like)
- Epha2 (Eph receptor A2)
- Foxj3 (forkhead box J3)
- Gata6 (GATA binding protein 6)
- Gls (glutaminase)
- Gon7 (GON7 subunit of KEOPS complex)
- Gp1ba (glycoprotein Ib platelet subunit alpha)
- Gpc2 (glypican 2)
- Grb2 (growth factor receptor bound protein 2)
- H2az1 (H2A.Z variant histone 1)
- Hipk1 (homeodomain interacting protein kinase 1)
- Ikzf5 (IKAROS family zinc finger 5)
- Ipmk (inositol polyphosphate multikinase)
- Itga6 (integrin subunit alpha 6)
- Larp6 (La ribonucleoprotein 6, translational regulator)
- Ldlrad4 (low density lipoprotein receptor class A domain containing 4)
- Leng8 (leukocyte receptor cluster member 8)
- Lhfpl6 (LHFPL tetraspan subfamily member 6)
- Map3k7 (mitogen activated protein kinase kinase kinase 7)
- Mnx1 (motor neuron and pancreas homeobox 1)
- Msantd4 (Myb/SANT DNA binding domain containing 4 with coiled-coils)
- Mthfs (methenyltetrahydrofolate synthetase)
- Nudcd1 (NudC domain containing 1)
- Pcdhb6 (protocadherin beta 6)
- Pdgfra (platelet derived growth factor receptor alpha)
- Pitx2 (paired-like homeodomain 2)
- Pkn2 (protein kinase N2)
- Ppfia1 (PPFI scaffold protein A1)
- Ppp1r15b (protein phosphatase 1, regulatory subunit 15B)
- Ppt2 (palmitoyl-protein thioesterase 2)
- Radx (RPA1 related single stranded DNA binding protein, X-linked)
- Rarb (retinoic acid receptor, beta)
- Rev3l (REV3 like, DNA directed polymerase zeta catalytic subunit)
- Rims1 (regulating synaptic membrane exocytosis 1)
- Rnf145 (ring finger protein 145)
- Rnmt (RNA (guanine-7-) methyltransferase)
- Rsad2 (radical S-adenosyl methionine domain containing 2)
- Rtn4rl1 (reticulon 4 receptor-like 1)
- Shmt2 (serine hydroxymethyltransferase 2)
- Siglecf (sialic acid binding Ig-like lectin F)
- Slain2 (SLAIN motif family, member 2)
- Slc19a2 (solute carrier family 19 member 2)
- Slc6a9 (solute carrier family 6 member 9)
- Stimate (STIM activating enhancer)
- Stxbp1 (syntaxin binding protein 1)
- Tgfb2 (transforming growth factor, beta 2)
- Tmed5 (transmembrane p24 trafficking protein 5)
- Tra2b (transformer 2 beta)
- Ulk2 (unc-51 like autophagy activating kinase 2)
- Unc119b (unc-119 lipid binding chaperone B)
- Urgcp (upregulator of cell proliferation)
- Vangl2 (VANGL planar cell polarity protein 2)
- Yaf2 (YY1 associated factor 2)
- Ythdf2 (YTH N6-methyladenosine RNA binding protein F2)
- Ywhag (tyrosine 3-monooxygenase/tryptophan 5-monooxygenase activation protein, gamma)
- Zc3h6 (zinc finger CCCH type containing 6)
- Zfp644 (zinc finger protein 644)

Predicted targets, score 90 to 100 (58):
Aldh1a1, Ankrd44, Astn1, Brd3, Ccne2, Cdc14a, Cdk8, Crebrf, Ctsm, Dcp2, Dr1, Dstyk, Edem1, Elavl2, Fbxo5, Foxa2, Hmg20a, Hnrnpf, Ifnar1, Klf12, Klf6, Lypla1, Magee2, Map7d1, Mgarp,
Mindy3, Mpped2, Myadm, Mybl1, Myh10, Myt1l, Nkd1, Nr3c1, Pals2, Pcdh9, Pdk1, Pds5b, Peg3, Pik3cb, Ppm1l, Ranbp6, Rheb, S100a3, Sacm1l, Shroom2, Stag1, Taf12, Tcerg1, Thrb, Tiam1,
Tmem135, Tmem168, Tmem237, Tnrc6b, Trhde, Ube3a, Zeb1, Zfr
